Organism: Danio rerio
Source: Alliance of Genome Resources disease annotations
Evidence codes: IEA electronic annotation

Associated genes (77):
- bdkrb2 (bradykinin receptor B2): implicated via orthology, IEA based on Bdkrb2 (Rno)
- bnip3la (BCL2 interacting protein 3 like a): marker via orthology, IEA based on Bnip3l (Rno)
- bnip3lb (BCL2 interacting protein 3 like b): marker via orthology, IEA based on Bnip3l (Rno)
- casp3a (caspase 3, apoptosis-related cysteine peptidase a): marker via orthology, IEA based on Casp3 (Rno)
- casp3b (caspase 3, apoptosis-related cysteine peptidase b): marker via orthology, IEA based on Casp3 (Rno)
- caspa (caspase a): marker via orthology, IEA based on Casp12 (Rno)
- caspb (caspase b): marker via orthology, IEA based on Casp12 (Rno)
- caspbl (caspase b, like): marker via orthology, IEA based on Casp12 (Rno)
- ccl35.1 (chemokine (C-C motif) ligand 35, duplicate 1): marker via orthology, IEA based on Ccl5 (Rno) | implicated via orthology, IEA based on CCL5 (Hsa)
- ccl35.2 (chemokine (C-C motif) ligand 35, duplicate 2): marker via orthology, IEA based on Ccl2 (Rno), Ccl5 (Rno) | implicated via orthology, IEA based on CCL5 (Hsa), Ccl2 (Rno)
- ccl38.1 (chemokine (C-C motif) ligand 38, duplicate 1): marker via orthology, IEA based on Ccl2 (Rno) | implicated via orthology, IEA based on CCL2 (Hsa), Ccl2 (Rno)
- ccl38.6 (chemokine (C-C motif) ligand 38, duplicate 6): implicated via orthology, IEA based on CCL2 (Hsa), Ccl2 (Rno) | marker via orthology, IEA based on Ccl2 (Rno)
- cel.1 (carboxyl ester lipase, tandem duplicate 1): implicated via orthology, IEA based on Cel (Mmu)
- cel.2 (carboxyl ester lipase, tandem duplicate 2): implicated via orthology, IEA based on Cel (Mmu)
- cnr2 (cannabinoid receptor 2): marker via orthology, IEA based on Cnr2 (Rno)
- cpa1 (carboxypeptidase A1 (pancreatic)): implicated via orthology, IEA based on Cpa1 (Mmu)
- cpa5 (carboxypeptidase A5): implicated via orthology, IEA based on Cpa1 (Mmu)
- ctrb.1 (chymotrypsinogen B, tandem duplicate 1): marker via orthology, IEA based on Ctrb1 (Rno)
- ctrb.2 (chymotrypsinogen B, tandem duplicate 2): marker via orthology, IEA based on Ctrb1 (Rno)
- ctrb.3 (chymotrypsinogen B, tandem duplicate 3): marker via orthology, IEA based on Ctrb1 (Rno)
- ctsl.1 (cathepsin L.1): marker via orthology, IEA based on Ctsl (Rno)
- ctsla (cathepsin La): marker via orthology, IEA based on Ctsl (Rno)
- ctslb.4 (ctslb.4): marker via orthology, IEA based on Ctsl (Rno)
- dusp1 (dual specificity phosphatase 1): marker via orthology, IEA based on Dusp1 (Rno)
- dusp6 (dual specificity phosphatase 6): marker via orthology, IEA based on Dusp6 (Rno)
- egf (epidermal growth factor): marker via orthology, IEA based on EGF (Hsa)
- egr1 (early growth response 1): marker via orthology, IEA based on Egr1 (Rno)
- fdx1 (ferredoxin 1): marker via orthology, IEA based on Fdx1 (Rno)
- fgb (fibrinogen beta chain): marker via orthology, IEA based on Fgb (Rno)
- fgf21 (fibroblast growth factor 21): implicated via orthology, IEA based on FGF21 (Hsa)
- fgg (fibrinogen gamma chain): marker via orthology, IEA based on Fgg (Rno)
- hsp90ab1 (heat shock protein 90 alpha family class B member 1): marker via orthology, IEA based on Hsp90ab1 (Rno)
- htr2aa (5-hydroxytryptamine receptor 2Aa): implicated via orthology, IEA based on Htr2a (Rno)
- htr2ab (5-hydroxytryptamine receptor 2Ab): implicated via orthology, IEA based on Htr2a (Rno)
- icam3 (intercellular adhesion molecule 3): marker via orthology, IEA based on ICAM1 (Hsa), Icam1 (Rno)
- ikbkg (inhibitor of nuclear factor kappa B kinase regulatory subunit gamma): implicated via orthology, IEA based on Ikbkg (Rno)
- il13 (interleukin 13): marker via orthology, IEA based on IL13 (Hsa)
- il15 (interleukin 15): implicated via orthology, IEA based on Il15 (Rno)
- il1b (interleukin 1, beta): implicated via orthology, IEA based on Il1b (Rno)
- lectin (lectin): marker via orthology, IEA based on Reg3b (Rno)
- lepr (leptin receptor): implicated via orthology, IEA based on Lepr (Rno)
- met (MET proto-oncogene, receptor tyrosine kinase): marker via orthology, IEA based on Met (Rno)
- nod2 (nucleotide-binding oligomerization domain containing 2): marker via orthology, IEA based on Nod2 (Rno)
- pdgfaa (platelet-derived growth factor alpha polypeptide a): marker via orthology, IEA based on Pdgfa (Rno)
- pdgfab (platelet-derived growth factor alpha polypeptide b): marker via orthology, IEA based on Pdgfa (Rno)
- pdgfba (platelet derived growth factor subunit Ba): marker via orthology, IEA based on PDGFB (Hsa)
- pdgfbb (platelet derived growth factor subunit Bb): marker via orthology, IEA based on PDGFB (Hsa)
- pparg (peroxisome proliferator-activated receptor gamma): implicated via orthology, IEA based on Pparg (Rno)
- prss1 (serine protease 1): implicated via orthology, IEA based on PRSS1 (Hsa)
- sele (selectin E): marker via orthology, IEA based on Sell (Rno)
- serpina1 (serpin peptidase inhibitor, clade A (alpha-1 antiproteinase, antitrypsin), member 1): marker via orthology, IEA based on Serpina1 (Rno)
- serpina1l (serine (or cysteine) proteinase inhibitor, clade A (alpha-1 antiproteinase, antitrypsin), member 1, like): marker via orthology, IEA based on Serpina1 (Rno)
- serping1 (serpin peptidase inhibitor, clade G (C1 inhibitor), member 1): implicated via orthology, IEA based on SERPING1 (Hsa)
- si:ch211-125e6.11 (si:ch211-125e6.11): marker via orthology, IEA based on Reg3b (Rno)
- si:ch211-125e6.12 (si:ch211-125e6.12): marker via orthology, IEA based on Reg3b (Rno)
- si:ch211-125e6.13 (si:ch211-125e6.13): marker via orthology, IEA based on Reg3b (Rno)
- si:ch211-125e6.14 (si:ch211-125e6.14): marker via orthology, IEA based on Reg3b (Rno)
- si:ch211-125e6.5 (si:ch211-125e6.5): marker via orthology, IEA based on Reg3b (Rno)
- si:ch73-208g10.1 (si:ch73-208g10.1): marker via orthology, IEA based on Icam1 (Rno)
- si:dkey-239j18.2 (si:dkey-239j18.2): marker via orthology, IEA based on Ctsl (Rno)
- si:dkey-241l7.2 (si:dkey-241l7.2): marker via orthology, IEA based on Reg3b (Rno)
- si:dkey-241l7.3 (si:dkey-241l7.3): marker via orthology, IEA based on Reg3b (Rno)
- si:dkey-241l7.4 (si:dkey-241l7.4): marker via orthology, IEA based on Reg3b (Rno)
- si:dkey-241l7.5 (si:dkey-241l7.5): marker via orthology, IEA based on Reg3b (Rno)
- si:dkey-241l7.6 (si:dkey-241l7.6): marker via orthology, IEA based on Reg3b (Rno)
- si:dkey-63b1.1 (si:dkey-63b1.1): implicated via orthology, IEA based on Bdkrb2 (Rno)
- tacr1a (tachykinin receptor 1a): implicated via orthology, IEA based on Tacr1 (Rno)
- tacr1b (tachykinin receptor 1b): implicated via orthology, IEA based on Tacr1 (Rno)
- tbxa2r (thromboxane A2 receptor): implicated via orthology, IEA based on Tbxa2r (Rno)
- tlr3 (toll-like receptor 3): marker via orthology, IEA based on Tlr3 (Rno)
- tlr4ba (toll-like receptor 4b, duplicate a): marker via orthology, IEA based on Tlr4 (Rno)
- vcam1a (vascular cell adhesion molecule 1a): marker via orthology, IEA based on VCAM1 (Hsa)
- vcam1b (vascular cell adhesion molecule 1b): marker via orthology, IEA based on VCAM1 (Hsa)
- zgc:172053 (zgc:172053): marker via orthology, IEA based on Reg3b (Rno)
- zgc:174153 (zgc:174153): marker via orthology, IEA based on Ctsl (Rno)
- zgc:174154 (zgc:174154): marker via orthology, IEA based on Ctsl (Rno)
- zgc:174855 (zgc:174855): marker via orthology, IEA based on Ctsl (Rno)

Further genes annotated to more specific terms (106):
vwf, nfkbiab, ccka, ly97.2, jak1, cbsb, mdm2, il17a/f2, dla, ednraa, mhc2dab, apoa4b.3, cygb1, ptch2, col1a1b, lepa, zgc:113828, apoa4a, ngfra, ly97.3, cahz, proca, il17a/f3, ngfb, f3a,
tlr9, mtnr1aa, ctsbb, selp, ugt1a5, eslec, mhc2dgb, ugt1b3, bmi1a, apoa4b.2, cckb, hmgb1a, tnfrsf1a, btg2, mhc2dcb, pdx1, adcyap1a, cftr, nos2a, ugt1a4, il1fma, dld, mmp2, tnfa, cdkn1a,
bcl2l1, mtnr1bb, tnfrsf1b, hmgb1b, ugt1b1, rela, rnf2, mtnr1ab, cygb2, irf9, tgfb1a, nos1, atp2a2a, ugt1b2, cbsa, mhc2d8.45b1, il10, il17a/f1, ctsba, ugt1b4, serpinf1, ugt1b7, mtnr1ba, serpine1, mif,
badb, jag1b, serpinc1, mhc2dbb, gss, f7, ptafr, kita, apoa4b.1, kmo, f7i, becn1, ca2, ednrab, ngfrb, jag1a, adcyap1b, f3b, bmi1b, ifng1, nos2b, ngfa, calca, hspa5, ugt1b5,
birc5a, bada, col1a1a, il6, cd59a, serpinf2b

Disease: pancreatitis
A pancreas disease that is characterized by inflammation of the pancreas.
Identifier: DOID:4989
Synonyms: pancreatitides
Parent terms: is a pancreas disease; is a Inflammation
Child terms with annotated genes: chronic pancreatitis (49); acute pancreatitis (91); alcoholic pancreatitis (14)
